Organism: Homo sapiens
Source: Harmonizome dataset CTD Gene-Disease Associations
Set type: disease
Association: gene-disease associations by manual literature curation
Measurement: association by literature curation

Genes (143):
- GCH1 (GTP cyclohydrolase 1)
- PDE8B (phosphodiesterase 8B)
- NPY (neuropeptide Y)
- CYP2D6 (cytochrome P450 family 2 subfamily D member 6 (gene/pseudogene))
- NTS (neurotensin)
- SLC22A2 (solute carrier family 22 member 2)
- DRD2 (dopamine receptor D2)
- FOS (Fos proto-oncogene, AP-1 transcription factor subunit)
- PRL (prolactin)
- BDNF (brain derived neurotrophic factor)
- PENK (proenkephalin)
- DRD1 (dopamine receptor D1)
- CYP3A4 (cytochrome P450 family 3 subfamily A member 4)
- CASP3 (caspase 3)
- GAD1 (glutamate decarboxylase 1)
- MAPK1 (mitogen-activated protein kinase 1)
- MAPK3 (mitogen-activated protein kinase 3)
- KCNH2 (potassium voltage-gated channel subfamily H member 2)
- TNF (tumor necrosis factor)
- TH (tyrosine hydroxylase)
- CRH (corticotropin releasing hormone)
- HTR2C (5-hydroxytryptamine receptor 2C)
- EGR1 (early growth response 1)
- TAC1 (tachykinin precursor 1)
- PPP1R1B (protein phosphatase 1 regulatory inhibitor subunit 1B)
- PDYN (prodynorphin)
- GABRA1 (gamma-aminobutyric acid type A receptor subunit alpha1)
- POMC (proopiomelanocortin)
- GRIA1 (glutamate ionotropic receptor AMPA type subunit 1)
- HTR2A (5-hydroxytryptamine receptor 2A)
- DRD3 (dopamine receptor D3)
- NOS2 (nitric oxide synthase 2)
- GRIN2A (glutamate ionotropic receptor NMDA type subunit 2A)
- BCL2 (BCL2 apoptosis regulator)
- OPRM1 (opioid receptor mu 1)
- CAT (catalase)
- BAX (BCL2 associated X, apoptosis regulator)
- GRIN1 (glutamate ionotropic receptor NMDA type subunit 1)
- HTR1A (5-hydroxytryptamine receptor 1A)
- ADORA2A (adenosine A2a receptor)
- DRD4 (dopamine receptor D4)
- GFAP (glial fibrillary acidic protein)
- ARC (activity regulated cytoskeleton associated protein)
- GRIN2B (glutamate ionotropic receptor NMDA type subunit 2B)
- HTR3A (5-hydroxytryptamine receptor 3A)
- GNAI2 (G protein subunit alpha i2)
- ABCB1 (ATP binding cassette subfamily B member 1)
- JUNB (JunB proto-oncogene, AP-1 transcription factor subunit)
- IL6 (interleukin 6)
- SLC6A4 (solute carrier family 6 member 4)
- GABRG2 (gamma-aminobutyric acid type A receptor subunit gamma2)
- CHRM1 (cholinergic receptor muscarinic 1)
- CREB1 (cAMP responsive element binding protein 1)
- COMT (catechol-O-methyltransferase)
- AVP (arginine vasopressin)
- JUN (Jun proto-oncogene, AP-1 transcription factor subunit)
- NGF (nerve growth factor)
- CYP1A2 (cytochrome P450 family 1 subfamily A member 2)
- MAOB (monoamine oxidase B)
- CHRM5 (cholinergic receptor muscarinic 5)
- REN (renin)
- GRM1 (glutamate metabotropic receptor 1)
- GAD2 (glutamate decarboxylase 2)
- GSK3B (glycogen synthase kinase 3 beta)
- FOSB (FosB proto-oncogene, AP-1 transcription factor subunit)
- CNR1 (cannabinoid receptor 1)
- GRIA2 (glutamate ionotropic receptor AMPA type subunit 2)
- FAS (Fas cell surface death receptor)
- GABRB1 (gamma-aminobutyric acid type A receptor subunit beta1)
- IFNG (interferon gamma)
- IL1B (interleukin 1 beta)
- GABRB3 (gamma-aminobutyric acid type A receptor subunit beta3)
- CHRM3 (cholinergic receptor muscarinic 3)
- INS (insulin)
- MAOA (monoamine oxidase A)
- GABRB2 (gamma-aminobutyric acid type A receptor subunit beta2)
- RELA (RELA proto-oncogene, NF-kB subunit)
- ADRA2A (adrenoceptor alpha 2A)
- GRM5 (glutamate metabotropic receptor 5)
- CAMK2A (calcium/calmodulin dependent protein kinase II alpha)
- RGS2 (regulator of G protein signaling 2)
- HTR6 (5-hydroxytryptamine receptor 6)
- IL10 (interleukin 10)
- SLC6A3 (solute carrier family 6 member 3)
- AKT1 (AKT serine/threonine kinase 1)
- CYP2C19 (cytochrome P450 family 2 subfamily C member 19)
- CHRM4 (cholinergic receptor muscarinic 4)
- MAP2 (microtubule associated protein 2)
- GRIK5 (glutamate ionotropic receptor kainate type subunit 5)
- SOD1 (superoxide dismutase 1)
- EGR2 (early growth response 2)
- CAMK4 (calcium/calmodulin dependent protein kinase IV)
- SLC18A2 (solute carrier family 18 member A2)
- ADRA1A (adrenoceptor alpha 1A)
- GRIK2 (glutamate ionotropic receptor kainate type subunit 2)
- TP53 (tumor protein p53)
- GDNF (glial cell derived neurotrophic factor)
- ABCG2 (ATP binding cassette subfamily G member 2 (JR blood group))
- CTNNB1 (catenin beta 1)
- KCNJ3 (potassium inwardly rectifying channel subfamily J member 3)
- KCNJ6 (potassium inwardly rectifying channel subfamily J member 6)
- GRIN2C (glutamate ionotropic receptor NMDA type subunit 2C)
- DDC (dopa decarboxylase)
- DBH (dopamine beta-hydroxylase)
- CYP3A5 (cytochrome P450 family 3 subfamily A member 5)
- HOMER1 (homer scaffold protein 1)
- OPRK1 (opioid receptor kappa 1)
- GRIA3 (glutamate ionotropic receptor AMPA type subunit 3)
- NTRK2 (neurotrophic receptor tyrosine kinase 2)
- SOD2 (superoxide dismutase 2)
- CYP2C9 (cytochrome P450 family 2 subfamily C member 9)
- BCHE (butyrylcholinesterase)
- ACHE (acetylcholinesterase (Yt blood group))
- CDK5 (cyclin dependent kinase 5)
- CCK (cholecystokinin)
- LEP (leptin)
- PVALB (parvalbumin)
- CYP1A1 (cytochrome P450 family 1 subfamily A member 1)
- CHRNA4 (cholinergic receptor nicotinic alpha 4 subunit)
- PRKCE (protein kinase C epsilon)
- NFKB1 (nuclear factor kappa B subunit 1)
- SLC22A3 (solute carrier family 22 member 3)
- SLC17A6 (solute carrier family 17 member 6)
- GABBR1 (gamma-aminobutyric acid type B receptor subunit 1)
- RGS9 (regulator of G protein signaling 9)
- NR3C1 (nuclear receptor subfamily 3 group C member 1)
- TGFB1 (transforming growth factor beta 1)
- HTR7 (5-hydroxytryptamine receptor 7)
- ATP1A1 (ATPase Na+/K+ transporting subunit alpha 1)
- GNAI1 (G protein subunit alpha i1)
- VIP (vasoactive intestinal peptide)
- SLC1A2 (solute carrier family 1 member 2)
- CHRM2 (cholinergic receptor muscarinic 2)
- SLC22A1 (solute carrier family 22 member 1)
- TRH (thyrotropin releasing hormone)
- APP (amyloid beta precursor protein)
- MAPK8 (mitogen-activated protein kinase 8)
- VEGFA (vascular endothelial growth factor A)
- CCND1 (cyclin D1)
- SLC6A2 (solute carrier family 6 member 2)
- NR4A2 (nuclear receptor subfamily 4 group A member 2)
- DUSP1 (dual specificity phosphatase 1)
- CHRNB2 (cholinergic receptor nicotinic beta 2 subunit)

Gene list: Muscle Rigidity
Continuous involuntary sustained muscle contraction. When an affected muscle is passively stretched, the degree of resistance remains constant regardless of the rate at which the muscle is stretched. This feature helps to distinguish rigidity from muscle spasticity. (Human Phenotype Ontology, HP_0002063)
Link: http://ctdbase.org/detail.go?type=disease&acc=MESH:D009127
